Organism: Homo sapiens
Source: DisGeNET, all sources
Class: Disease or Syndrome

Score 0.3 or more (2):
- GNE (glucosamine (UDP-N-acetyl)-2-epimerase/N-acetylmannosamine kinase)
- SLC17A5 (solute carrier family 17 member 5)

Score 0.1 to 0.3 (1):
- CLTA (clathrin light chain A)

Score below 0.1, mostly text-mined (8):
MATN1, RENBP, ATP7A, CHIT1, EPO, GH1, LSAMP, LAMP3

Disease: Sialuria
UMLS: C0342853
